embryonic/larval cuticle
Drosophila melanogaster, Alliance of Genome Resources curated wild-type expression

Cuticle of the late embryo or larva.

Identifier: FBbt:00004983
Synonyms: larval cuticle
Parent terms: is a cuticle; part of larval integumentary system
Child terms with annotated genes: larval dorsal hair (3); embryonic/first instar larval cuticle (1); third instar larval cuticle (2); denticle (5); denticle field (8)

Genes expressed here (16):
- Pka-C1 (Protein kinase, cAMP-dependent, catalytic subunit 1): (wandering third instar larval stage, in situ reporter)
- Lectin-galC1 (Galactose-specific C-type lectin): (larval stage, RT-PCR) PMID:16475980
- hlk (hulk): (wandering third instar larval stage, in situ reporter)
- Ttd14 (TRPL translocation defect 14): (wandering third instar larval stage, in situ reporter)
- l(2)00629: (wandering third instar larval stage, in situ reporter)
- corto (corto): (wandering third instar larval stage, in situ reporter)
- cuc: (wandering third instar larval stage, in situ reporter)
- lectin-37Da (lectin-37Da): (larval stage, RT-PCR) PMID:16475980
- klu (klumpfuss): (wandering third instar larval stage, in situ reporter)
- l(3)j6B4 (lethal (3) j6B4): (wandering third instar larval stage, in situ reporter)
- caps (capricious): (wandering third instar larval stage, in situ reporter)
- sqz (squeeze): (wandering third instar larval stage, in situ reporter)
- Dll (Distal-less): (wandering third instar larval stage, in situ reporter)
- Alp1 (Alkaline phosphatase 1): (third instar larval stage, in situ reporter) PMID:26102525
- lectin-37Db (lectin-37Db): (larval stage, RT-PCR) PMID:16475980
- tsh (teashirt): (larval stage, in situ reporter) PMID:1852009

Further genes annotated to more specific terms (14):
Amph, dsx-c73A, dyl, for, Hn, js, l(3)E8-3-54, m, mas, ovo, sha, shot, sr, y
